Organism: Xenopus laevis
Source: Gene Ontology annotations
Aspect: biological process
Evidence codes: IDA direct assay; IMP mutant phenotype

Genes annotated directly (1):
- gja8.L (gap junction protein alpha 8 L homeolog): acts upstream of or within positive effect, IDA PMID:31872467; IMP PMID:31872467; IMP (part of camera-type eye development; part of lens fiber cell differentiation; occurs in lens fiber cell; occurs in lens fiber cell mass) PMID:31872467; IDA (part of camera-type eye development; part of lens fiber cell differentiation; occurs in lens fiber cell; occurs in lens fiber cell mass) PMID:31872467

Further genes annotated to more specific terms (2):
- nemp1.L (nuclear envelope integral membrane protein 1 L homeolog)
- nemp1.S (nuclear envelope integral membrane protein 1 S homeolog)

GO term: enucleation
The process in which nucleated precursor cells lose their nucleus.
Identifier: GO:0090601
Parent terms: is a cellular component disassembly
Child terms with annotated genes: erythrocyte enucleation (2)
